Organism: Homo sapiens
Source: Enrichr library Tabula Sapiens
Set type: marker genes of a cell type
Resource: https://tabula-sapiens-portal.ds.czbiohub.org/

Genes (99):
- GAPDH (glyceraldehyde-3-phosphate dehydrogenase)
- RPS18 (ribosomal protein S18)
- RPL37A (ribosomal protein L37a)
- RPL27A (ribosomal protein L27a)
- RPL30 (ribosomal protein L30)
- RPL23A (ribosomal protein L23a)
- RPL10A (ribosomal protein L10a)
- RPL41 (ribosomal protein L41)
- RPLP2 (ribosomal protein lateral stalk subunit P2)
- RPS25 (ribosomal protein S25)
- SRGN (serglycin)
- FTH1 (ferritin heavy chain 1)
- RPL4 (ribosomal protein L4)
- MT-ND4 (mitochondrially encoded NADH dehydrogenase 4)
- RPL39 (ribosomal protein L39)
- RPS3 (ribosomal protein S3)
- RPL5 (ribosomal protein L5)
- RPS4X (ribosomal protein S4 X-linked)
- UBA52 (ubiquitin A-52 residue ribosomal protein fusion product 1)
- RPL38 (ribosomal protein L38)
- MT-CO2 (mitochondrially encoded cytochrome c oxidase II)
- RPL35 (ribosomal protein L35)
- IL32 (interleukin 32)
- TMSB10 (thymosin beta 10)
- RPL26 (ribosomal protein L26)
- RPL21 (ribosomal protein L21)
- RPLP1 (ribosomal protein lateral stalk subunit P1)
- RPS29 (ribosomal protein S29)
- MT-CYB (mitochondrially encoded cytochrome b)
- RPL29 (ribosomal protein L29)
- RPS20 (ribosomal protein S20)
- HLA-A (major histocompatibility complex, class I, A)
- RPL8 (ribosomal protein L8)
- RPS8 (ribosomal protein S8)
- RPL18 (ribosomal protein L18)
- RPL28 (ribosomal protein L28)
- RPL19 (ribosomal protein L19)
- RPS14 (ribosomal protein S14)
- RPS2 (ribosomal protein S2)
- JUND (JunD proto-oncogene, AP-1 transcription factor subunit)
- EIF1 (eukaryotic translation initiation factor 1)
- RPS16 (ribosomal protein S16)
- RPL7A (ribosomal protein L7a)
- RPL36 (ribosomal protein L36)
- B2M (beta-2-microglobulin)
- RPS6 (ribosomal protein S6)
- RPS11 (ribosomal protein S11)
- RPLP0 (ribosomal protein lateral stalk subunit P0)
- ACTG1 (actin gamma 1)
- EEF1B2 (eukaryotic translation elongation factor 1 beta 2)
- RPL3 (ribosomal protein L3)
- RACK1 (receptor for activated C kinase 1)
- RPS24 (ribosomal protein S24)
- RPL34 (ribosomal protein L34)
- TPT1 (tumor protein, translationally-controlled 1)
- TMSB4X (thymosin beta 4 X-linked)
- S100A4 (S100 calcium binding protein A4)
- RPS3A (ribosomal protein S3A)
- RPL12 (ribosomal protein L12)
- RPL27 (ribosomal protein L27)
- RPS5 (ribosomal protein S5)
- RPS23 (ribosomal protein S23)
- RPS21 (ribosomal protein S21)
- MT-ND3 (mitochondrially encoded NADH dehydrogenase 3)
- RPL7 (ribosomal protein L7)
- HLA-B (major histocompatibility complex, class I, B)
- RPL11 (ribosomal protein L11)
- RPS9 (ribosomal protein S9)
- RPL35A (ribosomal protein L35a)
- RPL6 (ribosomal protein L6)
- PFN1 (profilin 1)
- MT-ATP6 (mitochondrially encoded ATP synthase 6)
- PTMA (prothymosin alpha)
- H3-3B (H3.3 histone B)
- RPS15A (ribosomal protein S15a)
- RPS13 (ribosomal protein S13)
- RPL32 (ribosomal protein L32)
- RPL18A (ribosomal protein L18a)
- RPL14 (ribosomal protein L14)
- RPS27 (ribosomal protein S27)
- VIM (vimentin)
- RPS19 (ribosomal protein S19)
- NACA (nascent polypeptide associated complex subunit alpha)
- RPL13A (ribosomal protein L13a)
- RPS10 (ribosomal protein S10)
- RPS27A (ribosomal protein S27a)
- HLA-C (major histocompatibility complex, class I, C)
- BTG1 (BTG anti-proliferation factor 1)
- RPL37 (ribosomal protein L37)
- RPSA (ribosomal protein SA)
- RPS28 (ribosomal protein S28)
- RPS7 (ribosomal protein S7)
- FAU (FAU ubiquitin like and ribosomal protein S30 fusion)
- EEF1A1 (eukaryotic translation elongation factor 1 alpha 1)
- MT-CO1 (mitochondrially encoded cytochrome c oxidase I)
- RPL9 (ribosomal protein L9)
- MT-CO3 (mitochondrially encoded cytochrome c oxidase III)
- RPL15 (ribosomal protein L15)
- RPS15 (ribosomal protein S15)

Gene set: Trachea-cd4-positive, Alpha-Beta T Cell
